# positive regulation of strand invasion (GO:0098530)

Organism: Mus musculus
Source: miEAA, GO Annotations indirect mature

microRNAs (12):
- mmu-miR-452-3p
- mmu-miR-466d-5p
- mmu-miR-466h-5p
- mmu-miR-466i-5p
- mmu-miR-466j
- mmu-miR-466k
- mmu-miR-466l-5p
- mmu-miR-466m-5p
- mmu-miR-466n-5p
- mmu-miR-5104
- mmu-miR-669m-5p
- mmu-miR-871-5p
